Organism: Homo sapiens
Source: miEAA, NPInter mature

microRNAs (67):
- hsa-miR-520g-3p
- hsa-miR-19b-2-5p
- hsa-miR-300
- hsa-miR-26a-1-3p
- hsa-miR-520h
- hsa-miR-181d-5p
- hsa-miR-633
- hsa-miR-583
- hsa-miR-1206
- hsa-miR-1236-3p
- hsa-miR-548h-5p
- hsa-miR-664a-3p
- hsa-miR-548d-3p
- hsa-miR-548b-3p
- hsa-miR-223-3p
- hsa-miR-548j-5p
- hsa-miR-548i
- hsa-miR-98-5p
- hsa-miR-1322
- hsa-miR-3190-5p
- hsa-miR-19a-3p
- hsa-miR-1183
- hsa-miR-590-3p
- hsa-miR-548l
- hsa-miR-194-5p
- hsa-miR-1224-3p
- hsa-miR-381-3p
- hsa-miR-139-3p
- hsa-miR-1238-3p
- hsa-miR-508-3p
- hsa-miR-26b-3p
- hsa-miR-1193
- hsa-miR-486-3p
- hsa-miR-21-3p
- hsa-miR-548a-5p
- hsa-miR-433-3p
- hsa-miR-432-3p
- hsa-miR-450a-1-3p
- hsa-miR-4277
- hsa-miR-548c-3p
- hsa-miR-138-2-3p
- hsa-miR-639
- hsa-miR-1301-3p
- hsa-miR-141-3p
- hsa-miR-548n
- hsa-miR-548k
- hsa-miR-3202
- hsa-miR-22-3p
- hsa-miR-1197
- hsa-miR-802
- hsa-miR-493-3p
- hsa-miR-2116-3p
- hsa-miR-582-3p
- hsa-miR-1278
- hsa-miR-26a-2-3p
- hsa-miR-7-2-3p
- hsa-miR-302c-3p
- hsa-miR-19b-1-5p
- hsa-miR-559
- hsa-miR-630
- hsa-miR-548g-3p
- hsa-miR-196b-3p
- hsa-miR-548w
- hsa-miR-196a-3p
- hsa-miR-1228-3p
- hsa-miR-489-3p
- hsa-miR-3187-3p

microRNA set: PTK2
